Organism: Homo sapiens
Source: Harmonizome dataset GeneRIF Biological Term Annotations
Set type: biological term
Association: gene-biological term associations from literature-supported statements describing functions of genes
Measurement: association by literature curation

Genes (7):
DAOA, DAOA-AS1, DTNBP1, NRG1, PIP4K2A, RGS4, SLC1A1

Set: pip5k2a
